# UGAACGG

Organism: Homo sapiens
Source: miEAA, miRBase Seed family mature

microRNAs (1):
hsa-miR-887-3p
